Organism: Saccharomyces cerevisiae
Source: YeastEnrichr library PPI Hubs BioGRID 2018
Set type: interaction partners of the named gene

Genes (54):
- ARB1 (ATP-binding cassette family ATPase ARB1)
- ARP2 (actin-related protein 2)
- ATP1 (F1F0 ATP synthase subunit alpha)
- ATP15 (F1F0 ATP synthase subunit epsilon)
- ATP2 (F1F0 ATP synthase subunit beta)
- ATP4 (F1F0 ATP synthase subunit 4)
- ATP5 (F1F0 ATP synthase subunit 5)
- ATP6 (F1F0 ATP synthase subunit a)
- ATP7 (F1F0 ATP synthase subunit d)
- CAF4 (Caf4p)
- CDC14 (phosphoprotein phosphatase CDC14)
- CDC37 (Hsp90 co-chaperone CDC37)
- CLN2 (cyclin CLN2)
- COP1 (coatomer subunit alpha)
- COX20 (Cox20p)
- DHH1 (DExD/H-box ATP-dependent RNA helicase DHH1)
- DUF1 (Duf1p)
- ERG6 (sterol 24-C-methyltransferase)
- ESP1 (separase)
- FRT2 (Frt2p)
- GIS2 (mRNA-binding translational activator GIS2)
- HAP2 (transcription activator HAP2)
- HAT2 (Hat2p)
- HSC82 (Hsp90 family chaperone HSC82)
- HSP82 (Hsp90 family chaperone HSP82)
- INH1 (ATPase inhibitor)
- ISR1 (putative protein kinase ISR1)
- LDO16 (Ldo16p)
- MIC60 (Mic60p)
- MOB1 (Mob1p)
- NAB2 (mRNA-binding protein NAB2)
- OM14 (Om14p)
- PHO5 (acid phosphatase PHO5)
- PLN1 (Pln1p)
- PTC3 (type 2C protein phosphatase PTC3)
- PUF3 (mRNA-binding protein PUF3)
- RAD3 (TFIIH/NER complex ATP-dependent 5'-3' DNA helicase subunit RAD3)
- RAD59 (Rad59p)
- RFC2 (replication factor C subunit 2)
- RIE1 (Rie1p)
- RIX1 (Rix1p)
- RPL10 (60S ribosomal protein uL16 RPL10)
- SAM50 (SAM complex subunit SAM50)
- SEN15 (Sen15p)
- SGF29 (Sgf29p)
- SIT4 (type 2A-related serine/threonine-protein phosphatase SIT4)
- SML1 (ribonucleotide reductase inhibiting protein SML1)
- SPS1 (putative serine/threonine protein kinase SPS1)
- SRB5 (Srb5p)
- SSB2 (Hsp70 family ATPase SSB2)
- SSC1 (Hsp70 family ATPase SSC1)
- SUI2 (translation initiation factor eIF2 subunit alpha)
- UBC
- YKU80 (ATP-dependent DNA helicase YKU80)

Set: ATP3
